Organism: Rattus norvegicus
Source: Rat Genome Database disease ontology annotations
Evidence codes: ISO sequence orthology

Genes annotated directly (1):
- Kcne1 (potassium voltage-gated channel subfamily E regulatory subunit 1): ISO from CTD; ISO from OMIM; ISO from ClinVar PMID:10973849

Disease: Jervell And Lange-Nielsen Syndrome 2
Identifier: DOID:9007577
Synonyms: JLNS2
Parent terms: is a Jervell-Lange Nielsen syndrome
